# DNA strand elongation involved in DNA replication

Organism: Pseudomonas aeruginosa PAO1
Source: Gene Ontology annotations
Aspect: biological process
Evidence codes: IBA biological aspect of ancestor; ISS sequence or structural similarity

The process in which an existing DNA strand is extended by activities including the addition of nucleotides to the 3' end of the strand, complementary to an existing template, as part of DNA replication.

Genes annotated directly (1):
- dnaN (DNA polymerase III subunit beta): involved in, IBA; ISS PMID:3519609

Identifier: GO:0006271
Synonyms: DNA replication elongation
Parent terms: is a DNA strand elongation; part of DNA-templated DNA replication
